ATP5F1
Homo sapiens, miEAA, NPInter mature

microRNAs (47):
- hsa-miR-96-3p
- hsa-miR-367-3p
- hsa-miR-874-3p
- hsa-miR-144-3p
- hsa-miR-363-5p
- hsa-miR-25-3p
- hsa-miR-33b-3p
- hsa-miR-636
- hsa-miR-4259
- hsa-miR-452-3p
- hsa-miR-370-3p
- hsa-miR-1202
- hsa-miR-488-3p
- hsa-miR-519d-3p
- hsa-miR-4277
- hsa-miR-6504-3p
- hsa-miR-93-3p
- hsa-miR-129-2-3p
- hsa-miR-626
- hsa-miR-374a-3p
- hsa-miR-92a-1-5p
- hsa-miR-33a-3p
- hsa-miR-892b
- hsa-miR-4676-3p
- hsa-miR-218-1-3p
- hsa-miR-124-3p
- hsa-miR-1270
- hsa-miR-486-3p
- hsa-miR-646
- hsa-miR-9-5p
- hsa-miR-1251-5p
- hsa-miR-892c-3p
- hsa-miR-1248
- hsa-miR-544a
- hsa-miR-507
- hsa-miR-578
- hsa-miR-92b-3p
- hsa-miR-5590-3p
- hsa-miR-339-5p
- hsa-miR-142-3p
- hsa-miR-361-3p
- hsa-miR-3147
- hsa-miR-557
- hsa-miR-10b-3p
- hsa-miR-545-3p
- hsa-miR-620
- hsa-miR-6893-3p
